Disease: Vascular degeneration
Species: Homo sapiens
Database: DisGeNET, all sources
UMLS: C1281300
Class: Disease or Syndrome

Score below 0.1, mostly text-mined (10):
APP ARG2 ASPH EDN1 FLT1 IGF1 NOTCH3 PPARA TXNIP EMCN
